Noc1p-Noc2p complex
Schizosaccharomyces pombe, Gene Ontology annotations

A heterodimer associated with 90S and 66S preribosomes. Predominantly, but not exclusively, nucleolar; involved in ribosomal large subunit biogenesis.

Identifier: GO:0030690
Parent terms: is a Noc complex; part of 90S preribosome; part of preribosome, large subunit precursor
Aspect: cellular component
Evidence codes: IBA biological aspect of ancestor; ISO sequence orthology

Genes annotated directly (3):
- noc201 (Noc complex Noc2 family subunit): part of, IBA
- noc1 (ribosome biogenesis protein Noc1): part of, ISO
- noc202 (Noc2-Noc3 complex subunit): part of, IBA
